Phenotype: resistance to chemicals: increased (cordycepin)
Species: Candida albicans SC5314
Database: Candida Genome Database phenotype annotations
Parent terms: is a resistance to chemicals: increased

Genes whose perturbation gives this phenotype (3):
- ADO1 (adenosine kinase): null, heterozygous diploid, competitive growth PMID:19623926
- CNT (Cntp): null, heterozygous diploid, competitive growth PMID:19623926
- POP2 (CCR4-NOT core DEDD family RNase subunit): null, heterozygous diploid, competitive growth PMID:19623926
